U11/U12 snRNP (GO:0034693)
Homo sapiens, miEAA, GO Annotations indirect mature

microRNAs (33):
hsa-miR-379-5p, hsa-miR-4485-5p, hsa-miR-6778-3p, hsa-miR-1304-3p, hsa-miR-2276-3p, hsa-miR-423-3p, hsa-miR-615-3p, hsa-miR-8052, hsa-miR-498-5p, hsa-miR-6741-3p, hsa-miR-495-5p, hsa-miR-6747-3p, hsa-miR-382-5p, hsa-miR-4722-3p, hsa-miR-365a-5p, hsa-miR-4284, hsa-miR-1307-3p, hsa-miR-493-5p, hsa-miR-1281, hsa-miR-3529-5p, hsa-miR-365b-5p, hsa-miR-127-5p, hsa-miR-4639-5p, hsa-miR-325, hsa-miR-1247-3p,
hsa-miR-1260b, hsa-let-7b-5p, hsa-miR-3199, hsa-miR-504-5p, hsa-miR-6727-3p, hsa-miR-6890-3p, hsa-miR-539-5p, hsa-miR-4638-5p
